# negative regulation of meiotic nuclear division

Organism: Bos taurus
Source: Gene Ontology annotations
Aspect: biological process
Evidence codes: IEA electronic annotation; ISS sequence or structural similarity

Any process that stops, prevents, or reduces the frequency, rate or extent of meiosis.

Genes annotated directly (4):
- FBXO43 (F-box protein 43): involved in, IEA
- FBXO5 (F-box protein 5): involved in, IEA
- NANOS2 (nanos C2HC-type zinc finger 2): involved in, IEA
- DMRT1 (doublesex and mab-3 related transcription factor 1): involved in, ISS; IEA

Further genes annotated to more specific terms (3):
- TRIP13 (thyroid hormone receptor interactor 13)
- HORMAD2 (HORMA domain containing 2)
- HORMAD1 (HORMA domain containing 1)

Identifier: GO:0045835
Synonyms: down regulation of meiosis; down-regulation of meiosis; downregulation of meiosis; negative regulation of meiosis
Parent terms: is a negative regulation of cell cycle process; is a regulation of meiotic nuclear division; is a negative regulation of meiotic cell cycle; is a negative regulation of nuclear division
Regulates: negatively regulates meiotic nuclear division
Child terms with annotated genes: meiotic recombination checkpoint signaling (3)
